microRNA set: low-affinity IgE receptor activity (GO:0019769)
Species: Mus musculus
Database: miEAA, GO Annotations indirect mature

microRNAs (3):
- mmu-miR-3087-3p
- mmu-miR-3470a
- mmu-miR-3967
